# cell migration in hindbrain

Organism: Homo sapiens
Source: Gene Ontology annotations
Aspect: biological process
Evidence codes: IEA electronic annotation; ISS sequence or structural similarity

The orderly movement of a cell that will reside in the hindbrain.

Genes annotated directly (1):
- SEMA4C (semaphorin 4C): involved in, ISS; IEA

Further genes annotated to more specific terms (9):
ARL13B ATP1B2 CEND1 CTNNA2 EPHB1 EPHB2 FLNA PHOX2B TTBK2

Identifier: GO:0021535
Parent terms: is a cell migration; part of hindbrain development
Child terms with annotated genes: hindbrain radial glia guided cell migration (5); hindbrain tangential cell migration (4)
